Gene list: 16158056-Table1
Species: Homo sapiens
Database: Harmonizome dataset GeneSigDB Published Gene Signatures
Study: PMID:16158056
Link: http://genesigdb.org/genesigdb/signaturedetail.jsp?signatureId=16158056-Table1
Set type: PubMedID
Association: gene-PubMedID associations by PubMedID of publication reporting gene signature
Measurement: association by data aggregation

Genes (20):
PRPS2, KIF2A, SEPTIN2, TM9SF3, HAT1, API5, CCZ1B, CCNH, CCT8, ABCC4, RAB11A, SFPQ, IFITM1, ITGAV, CSE1L, RNASE4, CNOT8, CAP1, CLCN3, CAPRIN1
